# response to osmotic stress

Organism: Canis lupus familiaris
Source: Gene Ontology annotations
Aspect: biological process
Evidence codes: IEA electronic annotation; ISA sequence alignment

Any process that results in a change in state or activity of a cell or an organism (in terms of movement, secretion, enzyme production, gene expression, etc.) as a result of a stimulus indicating an increase or decrease in the concentration of solutes outside the organism or cell.

Genes annotated directly (1):
- KCNMA1 (potassium calcium-activated channel subfamily M alpha 1): involved in, IEA; ISA PMID:8973172

Genes annotated directly: involved in, IEA (7):
PDZD8, LRRC8A, TSC22D4, ATF2, MAP2K7, PLK3, MAPK13

Further genes annotated to more specific terms (18):
- AQP1 (aquaporin 1)
- ARHGEF2 (Rho/Rac guanine nucleotide exchange factor 2)
- CASP3 (caspase 3)
- LRRC8D (leucine rich repeat containing 8 VRAC subunit D)
- LRRC8E (leucine rich repeat containing 8 VRAC subunit E)
- MYLK (myosin light chain kinase)
- NLK (nemo like kinase)
- OXSR1 (oxidative stress responsive kinase 1)
- PKD2 (polycystin 2, transient receptor potential cation channel)
- SCN7A (sodium voltage-gated channel alpha subunit 7)
- SERPINB6 (serpin family B member 6)
- SLC12A5 (solute carrier family 12 member 5)
- SLC4A11 (solute carrier family 4 member 11)
- STK39 (serine/threonine kinase 39)
- TRPV3 (transient receptor potential cation channel subfamily V member 3)
- TRPV4 (transient receptor potential cation channel subfamily V member 4)
- WNK1 (WNK lysine deficient protein kinase 1)
- ZFP36L1 (ZFP36 ring finger protein like 1)

Identifier: GO:0006970
Synonyms: osmotic response; osmotic stress response
Parent terms: is a response to stress; is a response to abiotic stimulus
Child terms with annotated genes: hypotonic response (4); hyperosmotic response (5); response to salt stress (3); cellular response to osmotic stress (17)
